increased bone mineral density
Mus musculus (genes given as human orthologs), Harmonizome dataset MPO Gene-Phenotype Associations

increase in the quatitative measurment value of mineral content of bone; BMD is used as an indicator of bone strength used as a measure of structural strength and screen for osteoporosis; bone mineral density is the ratio of bone mineral content to bone size (Mammalian Phenotype Ontology, MP_0000062)

Link: http://www.informatics.jax.org/searches/Phat.cgi?id=MP:0000062
Set type: phenotype
Association: gene-phenotype associations from phenotyping studies of knockout mice
Measurement: association by various assays depending on phenotype

Genes (78):
SIGLEC15, PTPN2, GALNT3, DLL1, FKBP11, SPNS2, TYROBP, KHDRBS1, TNF, APOE, IL20RA, TNFSF11, HDAC6, IDUA, CSF1R, SOST, FOXN1, ACKR1, CD14, ARSB, IL6ST, IFT80, ALOX5, CNR1, SPP1,
VDR, XYLB, BABAM2, NOS1AP, TBC1D2B, ANXA1, PZP, MLEC, ANKH, AMER1, TRAF6, CALCB, MSTN, NOS2, CALCR, JDP2, TNFAIP1, SNAP47, DDHD1, RGS10, SMURF1, CTNNB1, FRZB, TNFRSF11A, COL1A1,
MAP3K1, HAT1, NBR1, DCSTAMP, NOS3, LRRK1, PYY, DOP1B, ESR1, CLCN7, TLR4, SLC5A2, BMP3, ADIPOQ, CAMK4, PHOSPHO1, MYO1C, THBS2, PRPSAP2, TMEM64, AGER, CNMD, NOS1, CTSK, ACP5,
TCIRG1, GHRHR, TNFRSF1A
